Disease: seminoma
Species: Xenopus tropicalis
Database: Alliance of Genome Resources disease annotations
Description: A germinoma that has material basis in cells that make sperm and eggs.
Identifier: DOID:4440
Synonyms: pure seminoma; seminomas
Parent terms: is a germ cell cancer; is a germinoma
Evidence codes: IEA electronic annotation

Associated genes (35):
- hmbs (hydroxymethylbilane synthase): marker via orthology, IEA based on HMBS (Hsa)
- vegfa (vascular endothelial growth factor A): marker via orthology, IEA based on VEGFA (Hsa)
- pcna (proliferating cell nuclear antigen): marker via orthology, IEA based on PCNA (Hsa)
- hras (HRas proto-oncogene, GTPase): implicated via orthology, IEA based on HRAS (Hsa)
- smad4 (SMAD family member 4): implicated via orthology, IEA based on SMAD4 (Hsa)
- insr (insulin receptor): marker via orthology, IEA based on INSR (Hsa)
- pdpn (podoplanin): marker via orthology, IEA based on PDPN (Hsa)
- jup (junction plakoglobin): marker via orthology, IEA based on JUP (Hsa)
- vegfb (vascular endothelial growth factor B): marker via orthology, IEA based on VEGFA (Hsa)
- kras (KRAS proto-oncogene, GTPase): implicated via orthology, IEA based on KRAS (Hsa)
- kit (KIT proto-oncogene receptor tyrosine kinase): implicated via orthology, IEA based on KIT (Hsa)
- rb1 (retinoblastoma 1): marker via orthology, IEA based on RB1 (Hsa)
- inha (inhibin subunit alpha): marker via orthology, IEA based on INHA (Hsa)
- pou5f3.2 (POU class 5 homeobox 3, gene 2): marker via orthology, IEA based on POU5F1 (Hsa)
- tspyl2 (TSPY-like 2): marker via orthology, IEA based on TSPY1 (Hsa)
- LOC496795 (zinc finger protein 84): marker via orthology, IEA based on ZNF354A (Hsa)
- alpi (alkaline phosphatase, intestinal, gene 1): implicated via orthology, IEA based on PHO8 (Sce)
- fhit (fragile histidine triad): marker via orthology, IEA based on FHIT (Hsa)
- xrcc1 (X-ray repair complementing defective repair in Chinese hamster cells 1): implicated via orthology, IEA based on XRCC1 (Hsa)
- LOC108644826 (gastrula zinc finger protein XlCGF57.1-like): marker via orthology, IEA based on ZNF354A (Hsa)
- chek2 (checkpoint kinase 2): marker via orthology, IEA based on CHEK2 (Hsa)
- fas (Fas cell surface death receptor): marker via orthology, IEA based on FAS (Hsa)
- faslg (Fas ligand): marker via orthology, IEA based on FASLG (Hsa)
- tymp (thymidine phosphorylase): marker via orthology, IEA based on TYMP (Hsa)
- pou5f3 (POU class 5 homeobox 3, gene 1): marker via orthology, IEA based on POU5F1 (Hsa)
- alpi.2 (alkaline phosphatase, intestinal, gene 2): implicated via orthology, IEA based on PHO8 (Sce)
- pdgfra (platelet derived growth factor receptor alpha): marker via orthology, IEA based on PDGFRA (Hsa)
- plaat4 (phospholipase A and acyltransferase 4): marker via orthology, IEA based on PLAAT3 (Hsa)
- alpl (alkaline phosphatase, liver/bone/kidney): implicated via orthology, IEA based on PHO8 (Sce)
- ccnd2 (cyclin D2): marker via orthology, IEA based on CCND2 (Hsa)
- pou5f3.3 (POU class 5 homeobox 3, gene 3): marker via orthology, IEA based on POU5F1 (Hsa)
- kcnq1 (potassium channel, voltage gated KQT-like subfamily Q, member 1): marker via orthology, IEA based on KCNQ1 (Hsa)
- dnaaf1 (dynein axonemal assembly factor 1): implicated via orthology, IEA based on dnaaf1 (Dre)
- kcne1 (potassium channel, voltage gated subfamily E regulatory beta subunit 1): marker via orthology, IEA based on KCNE1 (Hsa)
- prmt5 (protein arginine methyltransferase 5): marker via orthology, IEA based on PRMT5 (Hsa)
